Organism: Homo sapiens
Source: miEAA, miRWalk GO mature

microRNAs (8):
hsa-let-7b-5p, hsa-miR-1-3p, hsa-miR-124-3p, hsa-miR-128-3p, hsa-miR-132-3p, hsa-miR-148b-3p, hsa-miR-7-5p, hsa-miR-92a-3p

microRNA set: GO0060676 ureteric bud formation
